protein transporter activity
Candida albicans SC5314, Gene Ontology annotations

Directly binding to a specific protein and delivering it to a specific cellular location.

Identifier: GO:0140318
Parent terms: is a transporter activity
Child terms with annotated genes: transmembrane protein transporter activity (11)
Aspect: molecular function
Evidence codes: IBA biological aspect of ancestor

Genes annotated directly (1):
- TIM9 (protein transporter): enables, IBA

Further genes annotated to more specific terms (11):
- TOM70 (protein channel)
- TOM22 (Tom22p)
- SEC61 (translocon subunit)
- CAALFM_C306750WA (translocon subunit)
- TIM17 (protein transporter)
- TIM23 (protein transporter)
- TOM20 (Tom20p)
- TOM40 (Tom40p)
- SEC62 (Sec63 complex subunit)
- TIM22 (translocation channel protein)
- SSH1 (Ssh1p)
